Organism: Mus musculus
Source: miEAA, GO Annotations indirect mature

microRNAs (18):
mmu-miR-106b-5p, mmu-miR-124-3p, mmu-miR-124-5p, mmu-miR-145a-5p, mmu-miR-17-5p, mmu-miR-1843b-5p, mmu-miR-186-5p, mmu-miR-202-3p, mmu-miR-202-5p, mmu-miR-20a-5p, mmu-miR-3057-5p, mmu-miR-338-3p, mmu-miR-343, mmu-miR-3473c, mmu-miR-425-5p, mmu-miR-494-3p, mmu-miR-712-5p, mmu-miR-758-3p

microRNA set: prostate gland morphogenesis (GO:0060512)
